# negative regulation of immunoglobulin production

Organism: Sus scrofa
Source: Gene Ontology annotations
Aspect: biological process
Evidence codes: IEA electronic annotation

Any process that stops, prevents, or reduces the frequency, rate, or extent of immunoglobulin production.

Genes annotated directly (3):
- CD22 (CD22 molecule): involved in, IEA
- TMBIM6 (transmembrane BAX inhibitor motif containing 6): involved in, IEA
- LOC100158069 (Fc receptor-like protein 3): involved in, IEA

Further genes annotated to more specific terms (1):
PARP3

Identifier: GO:0002638
Synonyms: down regulation of immunoglobulin production; down-regulation of immunoglobulin production; downregulation of immunoglobulin production
Parent terms: is a regulation of immunoglobulin production; is a negative regulation of production of molecular mediator of immune response
Regulates: negatively regulates immunoglobulin production
Child terms with annotated genes: negative regulation of isotype switching (1)
